Set: repression of pain sensation by the transcriptional regulator dream
Species: Homo sapiens
Database: Harmonizome dataset Biocarta Pathways
Link: http://cgap.nci.nih.gov/Pathways/BioCarta/h_dreampathway
Set type: pathway
Association: protein-pathway associations from curated pathways
Measurement: association by literature curation

Genes (15):
RPS6KA3, JUN, PRKACG, OPRK1, KCNIP3, PRKAR2A, CREM, PRKACB, FOS, PRKAR1A, CREB1, POLR2A, PRKAR1B, MAPK3, PRKAR2B
